# soft

Organism: Homo sapiens
Source: Harmonizome dataset GeneRIF Biological Term Annotations
Set type: biological term
Association: gene-biological term associations from literature-supported statements describing functions of genes
Measurement: association by literature curation

Genes (174):
ABCC1, ADM, ADRA2B, AHRR, AHSG, AKT1, AKT2, AKT3, ANKH, ARTN, ASPSCR1, BAD, BCL2, BIRC7, BMP2, BMP7, BRAF, CA9, CADM1, CAMTA1, CAV1, CCL2, CCND1, CCND3, CD109,
CD40, CDH1, CDH2, CDKN1A, CFH, CLDN6, COL1A1, COL5A1, COX5B, CREB1, CTNNA1, CTNNB1, CTSK, CX3CL1, CYP19A1, DBT, DPP4, EGF, EGFR, EGLN1, EGLN2, EGLN3, EIF4EBP1, ELN, ENPP1,
EP300, ERBB2, ERBB3, ERCC1, ESR1, ESR2, EWSR1, EZH2, EZR, FAP, FAS, FRZB, FSCN1, FTO, GADD45A, GAK, GNAS, GPC3, HBEGF, HDAC4, HIF1A, HMGA2, HMGB1, HPSE, HSPA5,
IGF1R, IGF2, IL10, ILK, INS, IRX2, ITGA2, ITGB1, KDR, KIDINS220, KIT, KRAS, LATS1, LGALS3, LOX, MAPK14, MDM2, MDM4, MEF2A, MET, MGMT, MIF, MIR193A, MKI67, MLH1,
MME, MMP1, MMP11, MMP2, MMP8, MMP9, MSH2, MTOR, MUC16, MYH10, MYH9, NCOA2, NFE2L2, NFKB1, NKD2, NOTCH3, NRG1, PDPN, PGR, PHF1, PIK3CA, PIWIL2, PIWIL4, PLAG1, PLAU,
PLAUR, PML, POU5F1, PRKCZ, PTEN, PTGS2, PVR, RAD51, RASSF8, RB1, RBL2, SACK1H, SERPINE1, SIRT1, SKP2, SLC20A1, SMARCB1, SMARCE1, SOX4, SPP1, SPTB, SQSTM1, SSTR1, ST18, STAT3,
STIM1, STS, TAFAZZIN, TBXT, TERT, TFAP2A, TFE3, TFG, TGFB1, TIA1, TOP2A, TP53, TP63, TRIO, TUSC2, VEGFA, VEGFC, VGLL3, VIM, WRN, WT1, WWTR1, YAP1, ZNF444
